# flavin adenine dinucleotide catabolic process (GO:0072389)

Organism: Homo sapiens
Source: miEAA, GO Annotations indirect mature

microRNAs (21):
hsa-miR-100-5p, hsa-miR-1296-5p, hsa-miR-1301-3p, hsa-miR-18a-5p, hsa-miR-18b-5p, hsa-miR-196a-5p, hsa-miR-222-3p, hsa-miR-26b-5p, hsa-miR-296-3p, hsa-miR-3125, hsa-miR-3185, hsa-miR-361-3p, hsa-miR-361-5p, hsa-miR-383-5p, hsa-miR-3916, hsa-miR-4433a-3p, hsa-miR-4735-3p, hsa-miR-4768-3p, hsa-miR-4772-5p, hsa-miR-6859-5p, hsa-miR-935
